Marine fungal metabolite 1386A
Homo sapiens, miEAA, SM2miR mature

microRNAs (41):
hsa-let-7a-5p, hsa-let-7b-5p, hsa-let-7c-5p, hsa-let-7d-5p, hsa-let-7e-5p, hsa-let-7g-5p, hsa-let-7i-5p, hsa-miR-103a-3p, hsa-miR-107, hsa-miR-1246, hsa-miR-125a-5p, hsa-miR-125b-5p, hsa-miR-1275, hsa-miR-150-5p, hsa-miR-15b-5p, hsa-miR-16-5p, hsa-miR-181a-5p, hsa-miR-181b-5p, hsa-miR-182-5p, hsa-miR-200c-3p, hsa-miR-203a-3p, hsa-miR-20a-5p, hsa-miR-21-5p, hsa-miR-25-3p, hsa-miR-26a-5p,
hsa-miR-27b-3p, hsa-miR-29a-3p, hsa-miR-320a-3p, hsa-miR-320b, hsa-miR-320c, hsa-miR-320d, hsa-miR-374a-5p, hsa-miR-374b-5p, hsa-miR-375-3p, hsa-miR-421, hsa-miR-638, hsa-miR-654-5p, hsa-miR-663a, hsa-miR-7-5p, hsa-miR-93-5p, hsa-miR-99b-5p
